Gene list: H2AFZ_mammary epithelial cell_hg19_1
Species: Homo sapiens
Database: Harmonizome dataset ENCODE Transcription Factor Binding Site Profiles
Set type: transcription factor binding site profile
Association: gene-transcription factor binding site profile associations by binding of transcription factor near transcription start site of gene in cell line
Measurement: transcription factor DNA-binding by ChIP-seq

Genes (2161):
A2M, A2ML1, A4GALT, AAA1, AAAS, AACS, AADAC, AADAT, AAGAB, AAK1, AAMDC, AAMP, AANAT, AAR2, AARD, AARS1, AARS2, AARSD1, AASDH, AASDHPPT, AASS, AATF, ABAT, ABCA1, ABCA11P,
ABCA12, ABCA13, ABCA17P, ABCA2, ABCA3, ABCA5, ABCA6, ABCA7, ABCB10, ABCB5, ABCB6, ABCB7, ABCB8, ABCB9, ABCC1, ABCC10, ABCC13, ABCC2, ABCC3, ABCC4, ABCC5, ABCC6P2, ABCC8, ABCD1, ABCD2,
ABCD3, ABCD4, ABCE1, ABCF2, ABCF3, ABCG1, ABCG2, ABCG4, ABHD1, ABHD10, ABHD11, ABHD12, ABHD12B, ABHD13, ABHD14A, ABHD14A-ACY1, ABHD14B, ABHD15, ABHD17A, ABHD17B, ABHD17C, ABHD18, ABHD2, ABHD3, ABHD4,
ABHD5, ABHD6, ABHD8, ABI1, ABI2, ABI3BP, ABL1, ABL2, ABLIM1, ABLIM2, ABLIM3, ABO, ABR, ABRACL, ABT1, ABTB1, ABTB2, ABTB3, ACAA1, ACAA2, ACACA, ACAD10, ACAD11, ACAD8, ACAD9,
ACADL, ACADM, ACADS, ACADSB, ACADVL, ACAN, ACAP2, ACAP3, ACAT1, ACAT2, ACBD3, ACBD4, ACBD5, ACBD6, ACBD7, ACCS, ACD, ACE, ACE2, ACER2, ACER3, ACHE, ACIN1, ACKR3, ACLY,
ACMSD, ACO1, ACO2, ACOT1, ACOT11, ACOT12, ACOT13, ACOT2, ACOT4, ACOT6, ACOT7, ACOT8, ACOT9, ACOX1, ACOX2, ACOX3, ACOXL, ACP1, ACP2, ACP3, ACP5, ACP6, ACSF2, ACSF3, ACSL1,
ACSL3, ACSL4, ACSL5, ACSL6, ACSM3, ACSS1, ACSS2, ACSS3, ACTA2, ACTB, ACTBL2, ACTC1, ACTG1, ACTL10, ACTL6A, ACTL7A, ACTMAP, ACTN1, ACTN2, ACTN3, ACTR10, ACTR1A, ACTR1B, ACTR2, ACTR3,
ACTR3B, ACTR3C, ACTR5, ACTR6, ACTR8, ACTRT3, ACVR1, ACVR1B, ACVR1C, ACVR2A, ACVR2B, ACY1, ACY3, ACYP1, ACYP2, ADA, ADAM10, ADAM11, ADAM12, ADAM15, ADAM17, ADAM19, ADAM22, ADAM23, ADAM28,
ADAM30, ADAM5, ADAM8, ADAM9, ADAMTS1, ADAMTS10, ADAMTS12, ADAMTS14, ADAMTS15, ADAMTS17, ADAMTS19, ADAMTS20, ADAMTS3, ADAMTS4, ADAMTS5, ADAMTS6, ADAMTS7, ADAMTS8, ADAMTS9, ADAMTS9-AS2, ADAMTSL1, ADAMTSL3, ADAMTSL4, ADAMTSL5, ADAP1,
ADAP2, ADAR, ADARB1, ADARB2, ADAT1, ADAT2, ADAT3, ADCK1, ADCK2, ADCK5, ADCY1, ADCY2, ADCY3, ADCY4, ADCY5, ADCY6, ADCY8, ADCY9, ADD1, ADD2, ADD3, ADGB, ADGRA2, ADGRA3, ADGRB2,
ADGRB3, ADGRD2, ADGRE2, ADGRE5, ADGRF1, ADGRF2P, ADGRF3, ADGRF4, ADGRF5, ADGRG1, ADGRG2, ADGRG5, ADGRG6, ADGRG7, ADGRL1, ADGRL2, ADGRL4, ADGRV1, ADH1B, ADH5, ADHFE1, ADI1, ADIG, ADIPOR1, ADIPOR2,
ADIRF, ADISSP, ADK, ADM, ADM2, ADNP, ADNP2, ADO, ADORA1, ADORA2A-AS1, ADORA2B, ADORA3, ADPGK, ADPRH, ADPRM, ADPRS, ADRA1A, ADRA1B, ADRA1D, ADRA2A, ADRA2B, ADRB1, ADRB2, ADRB3, ADRM1,
ADSL, ADSS2, AEBP1, AEBP2, AEN, AFAP1, AFAP1-AS1, AFAP1L1, AFAP1L2, AFF1, AFF2, AFF4, AFG3L1P, AFG3L2, AFMID, AFTPH, AGA, AGAP1, AGAP11, AGAP2, AGAP3, AGBL2, AGBL3, AGBL4, AGBL5,
AGFG1, AGFG2, AGGF1, AGK, AGL, AGMAT, AGO1, AGO2, AGO3, AGO4, AGPAT1, AGPAT2, AGPAT3, AGPAT4, AGPAT5, AGPS, AGR2, AGRN, AGTPBP1, AGTR1, AGTRAP, AHCTF1, AHCY, AHCYL1, AHCYL2,
AHDC1, AHI1, AHNAK, AHNAK2, AHR, AHSA1, AHSA2P, AHSG, AHSP, AIDA, AIF1L, AIFM1, AIFM2, AIFM3, AIG1, AIMP1, AIMP2, AIP, AIRIM, AJAP1, AJM1, AJUBA, AK1, AK2, AK3,
AK4, AK5, AK7, AK8, AK9, AKAP1, AKAP10, AKAP11, AKAP12, AKAP13, AKAP17A, AKAP5, AKAP7, AKAP8, AKAP8L, AKAP9, AKIP1, AKIRIN1, AKIRIN2, AKR1A1, AKR1B1, AKR1B10, AKR1B15, AKR1C1, AKR1C2,
AKR1C4, AKR1C6P, AKR1C8, AKR1D1, AKR1E2, AKR7A2, AKR7A3, AKR7L, AKT1, AKT1S1, AKT2, AKT3, AKTIP, ALAD, ALAS1, ALCAM, ALDH16A1, ALDH18A1, ALDH1A2, ALDH1A3, ALDH1B1, ALDH1L1, ALDH1L2, ALDH2, ALDH3A2,
ALDH3B2, ALDH4A1, ALDH5A1, ALDH6A1, ALDH7A1, ALDH9A1, ALDOA, ALDOC, ALG1, ALG10, ALG10B, ALG11, ALG12, ALG13, ALG14, ALG2, ALG3, ALG5, ALG6, ALG8, ALG9, ALK, ALKBH1, ALKBH2, ALKBH3,
ALKBH4, ALKBH5, ALKBH6, ALKBH7, ALKBH8, ALLC, ALMS1, ALOX12, ALOX12B, ALOX12P2, ALOX15B, ALOX15P1, ALOX5, ALOX5AP, ALPK1, ALPK2, ALPL, ALS2, ALS2CL, ALX1, ALX4, ALYREF, AMACR, AMD1, AMDHD1,
AMDHD2, AMER1, AMER2, AMER3, AMFR, AMIGO1, AMIGO2, AMIGO3, AMMECR1L, AMN, AMN1, AMOT, AMOTL1, AMOTL2, AMPD1, AMPD2, AMPD3, AMPH, AMZ2, AMZ2P1, ANAPC1, ANAPC10, ANAPC11, ANAPC13, ANAPC15,
ANAPC16, ANAPC2, ANAPC4, ANAPC5, ANAPC7, ANG, ANGEL1, ANGEL2, ANGPT1, ANGPTL2, ANGPTL4, ANGPTL5, ANK1, ANK2, ANKAR, ANKDD1A, ANKEF1, ANKFY1, ANKH, ANKHD1, ANKHD1-EIF4EBP3, ANKIB1, ANKK1, ANKLE1, ANKLE2,
ANKMY1, ANKMY2, ANKRA2, ANKRD1, ANKRD10, ANKRD11, ANKRD12, ANKRD13A, ANKRD13C, ANKRD13D, ANKRD16, ANKRD17, ANKRD18A, ANKRD18B, ANKRD18DP, ANKRD19P, ANKRD2, ANKRD20A11P, ANKRD20A2P, ANKRD20A3P, ANKRD20A5P, ANKRD20A8P, ANKRD22, ANKRD24, ANKRD26,
ANKRD27, ANKRD28, ANKRD29, ANKRD30B, ANKRD30BL, ANKRD31, ANKRD33, ANKRD33B, ANKRD34A, ANKRD34B, ANKRD35, ANKRD36, ANKRD36B, ANKRD36BP2, ANKRD37, ANKRD39, ANKRD40, ANKRD42, ANKRD44, ANKRD45, ANKRD46, ANKRD49, ANKRD50, ANKRD52, ANKRD53,
ANKRD54, ANKRD6, ANKRD63, ANKRD65, ANKRD9, ANKS1A, ANKS1B, ANKS3, ANKS6, ANKUB1, ANKZF1, ANLN, ANO1, ANO10, ANO2, ANO5, ANO6, ANO8, ANO9, ANOS1, ANP32A, ANP32B, ANP32E, ANPEP, ANTXR1,
ANTXR2, ANTXRL, ANXA11, ANXA2, ANXA2P2, ANXA2R, ANXA3, ANXA4, ANXA5, ANXA6, ANXA7, ANXA9, AOPEP, AOX1, AP1AR, AP1B1, AP1G1, AP1G2, AP1M1, AP1M2, AP1S1, AP1S2, AP1S3, AP2A1, AP2A2,
AP2B1, AP2M1, AP2S1, AP3B1, AP3B2, AP3D1, AP3M1, AP3M2, AP3S1, AP3S2, AP4B1, AP4E1, AP4M1, AP4S1, AP5M1, AP5S1, AP5Z1, APAF1, APBA1, APBA3, APBB1, APBB2, APBB3, APC, APCDD1,
APCDD1L, APEH, APEX1, APEX2, APH1A, APH1B, API5, APIP, APLF, APLN, APLP1, APLP2, APMAP, APOA1, APOA5, APOB, APOBEC3B, APOBEC3C, APOBEC3D, APOBEC3F, APOBEC3G, APOBEC3H, APOBEC4, APOBR, APOC1,
APOC1P1, APOC2, APOC4, APOC4-APOC2, APOD, APOE, APOF, APOL1, APOL2, APOL6, APOLD1, APOM, APOO, APOOL, APP, APPBP2, APPL1, APPL2, APRT, APTX, AQP11, AQP3, AQP4-AS1, AQP5, AQP6,
AQP9, AQR, AR, ARAF, ARAP1, ARAP2, ARAP3, ARC, ARCN1, AREL1, ARF1, ARF3, ARF4, ARF5, ARF6, ARFGAP1, ARFGAP2, ARFGAP3, ARFGEF1, ARFGEF2, ARFGEF3, ARFIP1, ARFIP2, ARFRP1, ARG2,
ARGLU1, ARHGAP1, ARHGAP10, ARHGAP11A, ARHGAP11B, ARHGAP12, ARHGAP17, ARHGAP19, ARHGAP19-SLIT1, ARHGAP20, ARHGAP21, ARHGAP22, ARHGAP23, ARHGAP24, ARHGAP26, ARHGAP27, ARHGAP28, ARHGAP29, ARHGAP30, ARHGAP31, ARHGAP32, ARHGAP33, ARHGAP4, ARHGAP40, ARHGAP42,
ARHGAP44, ARHGAP5, ARHGAP5-AS1, ARHGAP6, ARHGAP8, ARHGDIA, ARHGDIB, ARHGEF1, ARHGEF10, ARHGEF10L, ARHGEF11, ARHGEF12, ARHGEF16, ARHGEF17, ARHGEF18, ARHGEF19, ARHGEF2, ARHGEF25, ARHGEF26, ARHGEF26-AS1, ARHGEF28, ARHGEF3, ARHGEF37, ARHGEF38, ARHGEF39,
ARHGEF4, ARHGEF40, ARHGEF6, ARHGEF7, ARHGEF9, ARID1A, ARID1B, ARID2, ARID3A, ARID3B, ARID3C, ARID4A, ARID4B, ARID5A, ARID5B, ARIH1, ARIH2, ARIH2OS, ARK2N, ARL1, ARL10, ARL11, ARL13B, ARL14EP, ARL15,
ARL16, ARL17A, ARL2, ARL2-SNX15, ARL2BP, ARL3, ARL4A, ARL4C, ARL4D, ARL5A, ARL5B, ARL5C, ARL6, ARL6IP1, ARL6IP4, ARL6IP5, ARL6IP6, ARL8A, ARL8B, ARL9, ARMC1, ARMC10, ARMC12, ARMC2, ARMC3,
ARMC5, ARMC6, ARMC7, ARMC8, ARMC9, ARMCX1, ARMCX2, ARMCX3, ARMCX4, ARMCX5, ARMCX5-GPRASP2, ARMCX6, ARMH1, ARMH3, ARMH4, ARNT, ARNT2, ARPC1A, ARPC1B, ARPC2, ARPC3, ARPC4, ARPC4-TTLL3, ARPC5, ARPC5L,
ARPIN, ARPIN-AP3S2, ARPP19, ARRB1, ARRB2, ARRDC1, ARRDC1-AS1, ARRDC2, ARRDC3, ARRDC4, ARSA, ARSB, ARSD, ARSG, ARSI, ARSJ, ARSK, ART3, ART4, ART5, ARTN, ARV1, ARVCF, ARX, AS3MT,
ASAH1, ASAH2B, ASAP2, ASAP3, ASB1, ASB13, ASB16-AS1, ASB2, ASB3, ASB5, ASB6, ASB7, ASB8, ASB9, ASCC1, ASCC2, ASCC3, ASCL1, ASCL2, ASF1A, ASF1B, ASGR1, ASH1L, ASH2L, ASIC1,
ASL, ASNS, ASNSD1, ASPH, ASPHD1, ASPHD2, ASPM, ASPN, ASPSCR1, ASRGL1, ASS1, ASTE1, ASTN1, ASTN2, ASXL1, ASXL2, ASXL3, ATAD1, ATAD2, ATAD2B, ATAD3A, ATAD3B, ATAD5, ATE1, ATF1,
ATF2, ATF3, ATF4, ATF5, ATF6, ATF6B, ATF7, ATF7IP, ATF7IP2, ATG10, ATG101, ATG12, ATG13, ATG14, ATG16L1, ATG16L2, ATG2A, ATG2B, ATG3, ATG4A, ATG4B, ATG4C, ATG4D, ATG5, ATG7,
ATG9A, ATIC, ATL1, ATL2, ATL3, ATM, ATMIN, ATOH1, ATOH7, ATOX1, ATP10D, ATP11A, ATP11B, ATP12A, ATP13A1, ATP13A2, ATP13A4, ATP1A1, ATP1A1-AS1, ATP1A2, ATP1A3, ATP1B1, ATP1B2, ATP1B3, ATP2A1,
ATP2A2, ATP2A3, ATP2B4, ATP2C1, ATP2C2, ATP5F1A, ATP5F1B, ATP5F1C, ATP5F1D, ATP5F1E, ATP5IF1, ATP5MC1, ATP5MC2, ATP5MC3, ATP5ME, ATP5MF, ATP5MF-PTCD1, ATP5MG, ATP5MJ, ATP5PB, ATP5PD, ATP5PF, ATP5PO, ATP6AP1, ATP6AP2,
ATP6V0A1, ATP6V0A2, ATP6V0B, ATP6V0C, ATP6V0CP3, ATP6V0D1, ATP6V0D2, ATP6V0E1, ATP6V0E2, ATP6V1A, ATP6V1B2, ATP6V1C1, ATP6V1C2, ATP6V1D, ATP6V1E1, ATP6V1F, ATP6V1G1, ATP6V1G2, ATP6V1H, ATP7A, ATP7B, ATP8A1, ATP8A2, ATP8B1, ATP8B2,
ATP8B3, ATP8B4, ATP8B5P, ATP9A, ATP9B, ATPAF1, ATPAF2, ATR, ATRAID, ATRIP, ATRN, ATRNL1, ATRX, ATXN1, ATXN10, ATXN1L, ATXN2, ATXN2L, ATXN3, ATXN7, ATXN7L1, ATXN7L2, ATXN7L3, ATXN7L3B, ATXN8OS,
AUH, AUNIP, AUP1, AURKA, AURKAIP1, AURKB, AUTS2, AVEN, AVL9, AVPI1, AVPR1A, AVPR1B, AVPR2, AWAT2, AXDND1, AXIN1, AXIN2, AXL, AZI2, AZIN1, AZIN2, B2M, B3GALNT1, B3GALNT2, B3GALT2,
B3GALT5-AS1, B3GALT6, B3GAT2, B3GAT3, B3GLCT, B3GNT1, B3GNT2, B3GNT3, B3GNT4, B3GNT5, B3GNT7, B3GNT8, B3GNT9, B4GALNT1, B4GALNT2, B4GALNT3, B4GALT1, B4GALT2, B4GALT3, B4GALT4, B4GALT5, B4GALT6, B4GALT7, B9D1, B9D2,
BAALC, BAALC-AS2, BABAM1, BABAM2, BACC1, BACE1, BACE2, BACH2, BAD, BAG1, BAG2, BAG3, BAG4, BAG5, BAGE, BAGE2, BAGE3, BAGE4, BAGE5, BAHD1, BAIAP2, BAIAP2L1, BAIAP3, BAK1, BAMBI,
BANF1, BANF2, BANK1, BANP, BAP1, BARD1, BARHL2, BARX1, BARX2, BASP1, BATF, BATF2, BATF3, BAX, BAZ1A, BAZ1B, BAZ2A, BAZ2B, BBC3, BBIP1, BBLN, BBOF1, BBOX1, BBS1, BBS10,
BBS12, BBS2, BBS4, BBS5, BBS7, BBS9, BBX, BCAM, BCAP29, BCAP31, BCAR1, BCAR3, BCAS2, BCAS3, BCAS4, BCAT1, BCAT2, BCCIP, BCDIN3D, BCHE, BCKDHA, BCKDHB, BCKDK, BCL10, BCL11A,
BCL11B, BCL2, BCL2A1, BCL2L1, BCL2L10, BCL2L11, BCL2L12, BCL2L13, BCL2L14, BCL2L2, BCL2L2-PABPN1, BCL3, BCL6B, BCL7A, BCL7B, BCL7C, BCL9L, BCLAF1, BCO1, BCO2, BCOR, BCR, BCRP2, BCS1L, BDH2,
BDKRB1, BDKRB2, BDNF, BDNF-AS, BDP1, BEAN1, BECN1, BEND3, BEND4, BEND5, BEND6, BEST2, BEST3, BET1, BET1L, BEX4, BEX5, BFAR, BFSP1, BGN, BHLHA15, BHLHA9, BHLHE22, BHLHE40, BHLHE41,
BHMT, BHMT2, BICC1, BICD1, BICD2, BICDL1, BICDL2, BID, BIK, BIN1, BIN3, BIRC2, BIRC3, BIRC5, BIRC6, BIVM, BKGD, BLCAP, BLM, BLMH, BLNK, BLOC1S1, BLOC1S1-RDH5, BLOC1S2, BLOC1S3,
BLOC1S4, BLOC1S5, BLOC1S5-TXNDC5, BLOC1S6, BLVRA, BLVRB, BLZF1, BMAL1, BMAL2, BMERB1, BMF, BMI1, BMP1, BMP2, BMP2K, BMP3, BMP4, BMP6, BMP8A, BMP8B, BMPER, BMPR1A, BMPR1B, BMPR2, BMS1,
BMS1P4, BMX, BNC2, BNIP1, BNIP2, BNIP3, BNIP3L, BOC, BOD1, BOD1L1, BOK, BOK-AS1, BOLA1, BOLA3, BOLA3-DT, BOLL, BOP1, BORA, BORCS6, BORCS7, BORCS7-ASMT, BPGM, BPHL, BPIFC, BPNT1,
BPTF, BRAF, BRAP, BRAT1, BRCA1, BRCA2, BRCC3, BRD1, BRD3, BRD7, BRD8, BRD9, BRF1, BRF2, BRI3, BRI3BP, BRINP1, BRINP2, BRINP3, BRIP1, BRIX1, BRK1, BRME1, BRMS1, BRMS1L,
BROX, BRPF1, BRPF3, BRSK1, BRSK2, BRWD1, BRWD1-AS1, BRWD3, BSCL2, BSDC1, BSG, BSN, BSN-DT, BSPRY, BST1, BST2, BTAF1, BTBD1, BTBD10, BTBD19, BTBD2, BTBD3, BTBD6, BTBD7, BTBD8,
BTBD9, BTC, BTD, BTF3, BTF3L4, BTF3P11, BTG1, BTG2, BTG3, BTG4, BTN1A1, BTN2A1, BTN2A2, BTN2A3P, BTN3A1, BTN3A2, BTN3A3, BTNL8, BTRC, BUB1, BUB1B, BUB3, BUD13, BUD31, BYSL,
BZW2, C10orf120, C10orf53, C10orf55, C10orf67, C10orf88, C10orf95, C11orf16, C11orf24, C11ORF48, C11orf52, C11orf58, C11orf65, C11orf68, C11orf71, C11orf87, C11orf91, C11orf96, C12orf42, C12orf43, C12orf56, C12orf57, C12orf60, C12orf71, C12orf75,
C14orf119, C14orf132, C14orf39, C14orf93, C15orf40, C15orf61, C15orf62, C16orf46, C16orf86, C16orf95, C17orf100, C17orf58, C17orf75, C18ORF21, C18orf32, C18orf54, C18orf63, C19orf12, C19orf25, C19orf33, C19orf44, C19orf47, C19orf48P, C19orf53, C19orf73,
C1D, C1GALT1, C1GALT1C1, C1orf115, C1orf122, C1orf159, C1orf174, C1orf198, C1orf21, C1orf210, C1orf216, C1orf220, C1orf226, C1orf35, C1orf50, C1orf52, C1orf53, C1orf56, C1orf74, C1orf94, C1QBP, C1QL1, C1QL2, C1QL3, C1QL4,
C1QTNF1, C1QTNF2, C1QTNF4, C1QTNF6, C1R, C1RL, C1RL-AS1, C1S, C20orf144, C20orf203, C20orf96, C21orf58, C21orf91, C22orf23, C22orf31, C22orf39, C22orf46P, C2CD2, C2CD2L, C2CD3, C2CD4A, C2CD4B, C2CD4D, C2CD5, C2orf15,
C2orf42, C2orf68, C2orf69, C2orf72, C2orf76, C2orf78, C3, C3AR1, C3orf38, C3orf49, C3orf52, C3orf62, C3orf70, C3orf80, C4orf33, C4orf36, C4orf46, C4orf51, C5AR2, C5orf15, C5orf22, C5orf24, C5orf34, C5orf46, C5orf52,
C5orf63, C6orf118, C6orf120, C6orf132, C6orf141, C6orf52, C6orf58, C6orf89, C7orf25, C7orf57, C8G, C8orf33, C8orf34, C8orf44, C8orf44-SGK3, C8orf48, C8orf58, C8orf74, C8orf76, C8orf82, C9orf152, C9orf163, C9orf40, C9orf43, C9orf50,
C9orf72, C9orf78, C9orf85, CA10, CA11, CA12, CA13, CA14, CA2, CA3, CA5B, CA5BP1, CA6, CA7, CA8, CA9, CAAP1, CAB39, CAB39L, CABCOCO1, CABIN1, CABLES1, CABLES2, CABP1, CABYR,
CACFD1, CACHD1, CACNA1A, CACNA1C, CACNA1D, CACNA1E, CACNA1F, CACNA1S, CACNA2D1, CACNA2D3, CACNB1, CACNB2, CACNB3, CACNB4, CACNG4, CACTIN, CACTIN-AS1, CACUL1, CACYBP, CAD, CADM1, CADM2, CADM4, CADPS, CADPS2,
CAGE1, CAHM, CALB2, CALCA, CALCB, CALCOCO2, CALCRL, CALD1, CALHM2, CALHM3, CALM1, CALM2, CALM3, CALML3, CALR, CALR3, CALU, CALY, CAMK1, CAMK1D, CAMK2B, CAMK2D, CAMK2G, CAMK2N1, CAMK2N2,
CAMK4, CAMKK1, CAMKK2, CAMKMT, CAMKV, CAMLG, CAMP, CAMSAP1, CAMSAP2, CAMSAP3, CAMTA1, CAMTA2, CAND1, CAND2, CANT1, CANX, CAP1, CAP2, CAPG, CAPN1, CAPN10, CAPN15, CAPN2, CAPN5, CAPN6,
CAPN7, CAPN8, CAPNS1, CAPNS2, CAPRIN1, CAPRIN2, CAPS, CAPS2, CAPZA1, CAPZA2, CAPZB, CARD10, CARD11, CARD16, CARD17P, CARD18, CARD19, CARD6, CARD8, CARD9, CARF, CARHSP1, CARINH, CARM1, CARNMT1,
CARNS1, CARS1, CARS2, CASC15, CASC2, CASC3, CASD1, CASK, CASKIN1, CASKIN2, CASP1, CASP10, CASP14, CASP2, CASP3, CASP4, CASP6, CASP7, CASP8, CASP8AP2, CASP9, CASQ2, CASR, CAST, CASZ1,
CAT, CATIP, CATSPER2P1, CATSPERD, CATSPERE, CATSPERG, CATSPERT, CAV1, CAV2, CBARP, CBFA2T2, CBFB, CBL, CBLB, CBLC, CBLL1, CBLN1, CBLN2, CBLN3, CBR1, CBR3, CBR4, CBS, CBX1, CBX2,
CBX3, CBX3P2, CBX4, CBX5, CBX6, CBX7, CBX8, CBY1, CC2D1A, CC2D1B, CC2D2A, CC2D2B, CCAR1, CCAR2, CCBE1, CCDC102A, CCDC102B, CCDC106, CCDC107, CCDC110, CCDC112, CCDC117, CCDC12, CCDC120, CCDC121,
CCDC122, CCDC124, CCDC126, CCDC127, CCDC13, CCDC134, CCDC136, CCDC137, CCDC138, CCDC14, CCDC142, CCDC146, CCDC148, CCDC149, CCDC15, CCDC150, CCDC152, CCDC157, CCDC159, CCDC160, CCDC162P, CCDC163, CCDC167, CCDC169, CCDC169-SOHLH2,
CCDC170, CCDC171, CCDC174, CCDC175, CCDC177, CCDC178, CCDC18, CCDC180, CCDC181, CCDC184, CCDC185, CCDC186, CCDC22, CCDC24, CCDC25, CCDC28A, CCDC28B, CCDC3, CCDC30, CCDC34, CCDC38, CCDC39, CCDC40, CCDC42, CCDC43,
CCDC47, CCDC50, CCDC51, CCDC57, CCDC59, CCDC6, CCDC61, CCDC62, CCDC63, CCDC66, CCDC68, CCDC69, CCDC7, CCDC71, CCDC71L, CCDC73, CCDC74A, CCDC74B, CCDC77, CCDC78, CCDC8, CCDC80, CCDC82, CCDC83, CCDC85A,
CCDC85B, CCDC85C, CCDC86, CCDC87, CCDC88A, CCDC88C, CCDC89, CCDC9, CCDC90B, CCDC92, CCDC93, CCDC97, CCDC9B, CCK, CCKBR, CCL19, CCL2, CCL22, CCL27, CCM2, CCNA1, CCNA2, CCNB1, CCNB1IP1, CCNB2,
CCNC, CCND2, CCND3, CCNDBP1, CCNE1, CCNE2, CCNF, CCNG1, CCNG2, CCNH, CCNI, CCNI2, CCNJ, CCNJL, CCNK, CCNL1, CCNL2, CCNO, CCNT1, CCNT2, CCNYL1, CCP110, CCPG1, CCR1, CCR10,
CCS, CCSAP, CCSER1, CCSER2, CCT2, CCT3, CCT4, CCT5, CCT6A, CCT6A2P, CCT6A3P, CCT6B, CCT7, CCT8, CCZ1, CCZ1B, CD109, CD14, CD151, CD160, CD164, CD164L2, CD180, CD1D, CD200,
CD200R1, CD24, CD248, CD274, CD276, CD2AP, CD2BP2, CD300LF, CD300LG, CD302, CD320, CD34, CD36, CD38, CD4, CD40, CD44, CD46, CD47, CD55, CD58, CD59, CD6, CD63, CD70,
CD72, CD74, CD79B, CD80, CD81, CD82, CD83, CD8A, CD9, CD96, CD99L2, CD99P1, CDA, CDADC1, CDAN1, CDC123, CDC14A, CDC14B, CDIN1, CDRT15P3, CENATAC, CENPS, CENPS-CORT, CEP15, CFAP119,
CFAP157, CFAP161, CFAP184, CFAP206, CFAP20DC, CFAP210, CFAP263, CFAP276, CFAP298, CFAP299, CFAP300, CFAP410, CFAP418, CFAP65, CFAP68, CFAP73, CFAP77, CFAP90, CFAP95, CFAP97D1, CHCT1, CHLSN, CIMAP2, CIMIP2C, CIMIP5,
CIMIP6, CIROZ, CLBA1, CLMB, COA8, COQ8A, COQ8B, COXFA4L3, CPLANE1, CRYBG1, CRYBG2, CSTPP1, CYBC1, CYREN, CZIB, DCPH1, DEMA1, DEPP1, DEUP1, DGLUCY, DIPK2A, DMAC2, DMAC2L, DNAAF19, DNAAF8,
DNAAF9, DNAI7, DOCK8-AS1, DORIP1, DRC12, DRC2, ECRG4, EMSY, EPCIP-AS1, EPOP, ERG28, FAAP100, FAAP20, FAAP24, FAM120A2P, FAM174C, FAM241A, FAM241B, FERRY3, FIMP1, FIRRM, FMC1, FNDC11, FSAF1, FYB2,
GATD3, GET3, GOLM2, GON7, GPAT3, GPAT4, GPR15LG, GPRASP3, GRK3, HAPSTR1, HDIP1, HIKESHI, HOATZ, HPF1, HROB, IFTAP, IHO1, ILRUN, INAVA, INTS13, INTS15, JHY, KASH5, KCNJ5-AS1, KICS2,
KNL1, KPLCE, KYAT1, KYAT3, LIAT1, LINC01621, LINC02693, LINC02872, LINC02875, LINC02897, LINC02902, LINC02908, LINC02913, LINC02915, LINC03042, LRTM3, LTAP1, MACIR, MAIP1, MAPDA, MCUB, MEIOC, METTL26, MICOS13, MIR1915HG,
MISO1, MIX23, MOSMO, MRNIP, MTNAP1, MTRES1, MTRFR, MYG1, NAXD, NAXE, NCBP3, NDUFAF8, NICOL1, NKAPD1, NOCT, NOPCHAP1, ODAD1, ODAD2, ODAD3, ODAPH, ODR4, PALM2AKAP2, PAXX, PCOTH, PEX39,
PGCKA1, PGGHG, PHAF1, PIERCE1, PKD1L1-AS1, PLEKHG7, POLR1G, POPDC1, POPDC1-AS1, PRMT2IP, PRXL2C, QNG1, QTGAL, RAB5IF, RBIS, REDIC1, REX1BD, RHEX, RIMOC1, RIOX1, RLIG1, RMC1, RMP64, RNF32-DT, RPP38-DT,
RTL10, RTRAF, RUSF1, S1PR3, SAMTOR, SELENOH, SGF29, SHFL, SHLD1, SHOC1, SLF1, SLIRP-OT1, SMIM29, SNHG28, SNHG32, SPACA9, SPINDOC, SPMAP1, SPMIP3, SPMIP4, SPMIP5, SPOUT1, SPRING1, STMP1, STUM,
SVBP, TEDC1, TEDC2, TEKTL1, TEX55, TEX56P, TIMM29, TLE5, TMEM132E-DT, TMEM250, TMEM266, TMEM267, TMEM268, TOP6BL, TRAPPC14, TRIR, TRMO, TSLIG2, TWNK, UQCC4, UQCC6, VMA22, VPS35L, VPS50, VSIR,
VXN, WASHC3, WDCP, YJU2, YJU2B, YWHAH-AS1, ZFTA, ZNF22-AS1, ZNG1B, ZNG1C, ZNG1E
